cGMP biosynthetic process
Bos taurus, Gene Ontology annotations

The chemical reactions and pathways resulting in the formation of cyclic GMP, guanosine 3',5'-phosphate.

Identifier: GO:0006182
Synonyms: cGMP anabolism; cGMP biosynthesis; cGMP formation; cGMP synthesis
Parent terms: is a purine ribonucleotide biosynthetic process; is a cyclic nucleotide biosynthetic process; is a cGMP metabolic process
Aspect: biological process
Evidence codes: IBA biological aspect of ancestor; IDA direct assay; IEA electronic annotation; ISS sequence or structural similarity

Genes annotated directly (12):
- A0AAA9TPG3: involved in, IEA
- GUCY1A1 (guanylate cyclase 1 soluble subunit alpha 1): involved in, IEA; IBA
- GUCY1A2 (guanylate cyclase 1 soluble subunit alpha 2): involved in, IEA
- GUCY1B1 (guanylate cyclase 1 soluble subunit beta 1): involved in, IDA PMID:7908439; IEA; IBA
- GUCY2C (guanylate cyclase 2C): involved in, IEA
- GUCY2D (guanylate cyclase 2D, retinal): involved in, IEA; IBA
- GUCY2F (guanylate cyclase 2F, retinal): involved in, IEA; IBA
- NPPA (natriuretic peptide A): acts upstream of, ISS | involved in, IBA
- NPPB (natriuretic peptide B): acts upstream of, ISS | involved in, IBA
- NPPC (natriuretic peptide C): acts upstream of, ISS | involved in, ISS; IBA
- NPR1 (natriuretic peptide receptor 1): involved in, IBA; IEA
- NPR2 (natriuretic peptide receptor 2): involved in, ISS; IBA; IEA
